Organism: Mus musculus
Source: Enrichr library Allen Brain Atlas
Set type: genes expressed above or below the brain average in a brain structure
Resource: http://www.brain-map.org/

Up-regulated or higher (301):
1700024G13Rik, Abcb10, Abcc4, Add3, Adgrv1, Agxt2, Anxa10, Anxa2, Arhgap12, Arid1b, Arsj, Bbs10, Bcl11b, Bptf, Btn2a2, C11ORF88, C11ORF94, C11ORF95, C15ORF27, C19ORF18, C1ORF189, C1ORF198, C2ORF43, C2ORF61, C4ORF46,
C9ORF117, C9ORF9, Carmil1, Ca3, Cbfa2t3, Cbfb, Ccar1, CCDC169-SOHLH2, Ccdc180, Ccdc51, Ccl25, Ccnl1, Cdc23, Cdhr4, Ceacam20, Cfap52, Chchd3, Chordc1, Chrna3, Clec1a, Clu, Clvs2, Cnmd, Cnot8, Colec10,
Crlf1, Crx, Cry1, Csrp2, Cxcl5, CXORF23, Cxxc1, Cyp7b1, Cys1, Cyth1, D5Ertd579e, Dalrd3, Dcaf13, Dcps, Ddx41, Dgka, Dip2c, Dnajc5b, Dnajc9, Dot1l, Dpp4, Drd3, Dsg4, Dsp, Dusp4,
Dusp7, Eapp, Efhc1, Elmo2, Elp1, Emg1, Enkur, Epha7, Fbxo25, Fcrl1, Fxyd3, Fyco1, Fzd6, Glis3, Gnat2, Gpc4, Gpd2, Gpr55, Grem1, Gtsf1, Hey1, Hgd, Hipk1, Htatsf1, Htr4,
Inhbe, Inmt, Insl6, Ints6, Ip6k2, Ippk, Iqgap2, Itga4, Kdm4c, Kif13a, Klf13, Klhl8, Klhl9, Klrb1, Kremen1, Krt5, Krt81, Krtdap, Lct, Lefty2, Lingo2, Lman1l, Lrp1b, Lrp6, Lrrc46,
Lrrtm4, Lyst, Mas1, Mbd3, Mcm6, Med13, Med16, Meox2, Mfsd1, Mib2, Mmd2, Ms4a8a, Mtus2, Mycbp, Myo1h, Mzt1, Nadk, Nck1, Ndufs4, Nfkb2, Nlrc5, Nop58, Npr2, Nprl3, Nr0b1,
Nr2c2ap, Nsun7, Nt5e, Ntf3, Nudt13, Nxt2, Oplah, Or10a2, Id3, Or6n1, Pa2g4, Pax3, Pcgf5, Pcgf6, Pdcd1lg2, Pde6c, Pef1, Pelp1, Phip, Pigh, Pkia, Pla2g1b, Pla2g4f, Plcb2, Plcg1,
Plcl1, Plekhb1, Pnkp, Pnma5, Ppil6, Prdm5, Prox1, Prrc2a, Prss45, Pygl, Ralgapa2, Ranbp6, Rap2b, Rasl10a, REG1B, Rere, Rfwd3, Rfx6, Rhbg, Riiad1, Ripk4, Rnase11, Rnf114, Rpl18a, Rpl27,
Rras2, Rsad2, Rsl1d1, Rwdd3, Selenbp1, Serinc4, Serpinf2, Serpini2, Sestd1, Sgsm2, She, Shisa9, Shkbp1, Shprh, Sipa1l2, Sipa1l3, Slc15a4, Slc25a34, Slc25a42, Slc39a11, Slc4a7, Slc67a1, Slc6a18, Slc7a11, Slitrk3,
Smarca5, Smarcd1, Smoc2, Snapin, Sorbs1, Spdef, Spef2, Spg21, Spink8, Spo11, Spock3, Spry4, Spsb2, Srek1, Srrt, Ssbp1, St18, St6galnac3, Stk32b, Stxbp6, Taar5, Tanc1, Tbc1d21, Tbx22, Tcf12,
Tcf7l2, Tdo2, Tex13b, Thap11, Tlcd2, Tlr9, Tmtc4, Tnf, Tnfaip6, Tnfsf8, Tollip, Trim55, Trit1, Trpc6, Tst, Ttc16, Ttc29, Ttc4, Ttll10, Ube2d1, Ubqln2, Ubqlnl, Ubxn1, Unc5a, Ush2a,
Usp53, Vgll2, Vipr2, Vps13c, Vps45, Vwa3b, Vwf, Wdfy1, Wdr26, Wipf2, Wipi1, Wwtr1, Zbtb10, Zbtb17, Zbtb20, Zcchc7, Zfp467, Zfp512b, Zfp689, Zfpm2, Zkscan17, ZNF189, ZNF205, ZNF226, ZNF566,
ZNF799

Down-regulated or lower (300):
Krt7, Ccdc54, Eif2b4, Itgb3, Psmd12, Mrps12, C12ORF42, Acads, Fuca2, Adm, Ankrd16, Clic5, Cdcp2, 6430548M08Rik, Tbrg4, C10ORF10, Kcne2, Oprd1, Yap1, Gtf2h4, Sh3bp5l, Phpt1, Fbln5, Galnt11, Tmem140,
Npc2, Guca1b, Fdft1, Col9a1, Fam162a, Abca6, Dlx1, Hexd, Upp2, Dock3, Lrriq1, Osgin1, Nuak1, Atp2b4, Tnfrsf12a, Fgf6, Tasp1, Art3, Arhgef12, Tmub1, Acsm5, Niban1, Negr1, Pcmtd1, Med4,
Myo1c, Pag1, Spc24, Dhcr7, Sfrp2, Adamts2, Cbx3, Nek2, Dhrs11, Arhgap25, Lck, Mrps18b, Igf2bp3, Cpxcr1, Cnr2, Npffr2, Lig1, Txlna, Alpk2, Zcchc4, Crybb1, Khk, Pcyt1b, Brpf3, Ssr4,
Galntl5, Mei1, C6ORF203, Dpf2, Dnajb4, Ntsr1, Slamf7, Rad54l, Mrps28, Mrps35, Gba1, Mep1a, Rnf115, Gng11, Hadha, Ezr, F2, Nxph4, C3ORF38, Odf2l, Tmem143, Ldhd, Col24a1, Kifc1, Mdc1, Cldn16,
Muc13, Vars1, Sbsn, St8sia5, Eif6, Dph2, Bid, Akap6, Jaml, Creb3l3, Gpt, C4ORF50, Rbm19, Tbxas1, Lsm2, Emilin2, Aldh1l2, Crh, Yeats2, Timd4, Gsdma, Ptch1, Fbxo2, Tead4, Rusc2,
Myh4, Otol1, Kmo, Atp6v1b1, Cimap1a, Adrm1, Sc5d, Scn4a, Bckdk, Dcbld1, Ankmy2, Sox21, Rab7b, Bag2, Uso1, Fbp2, Tmem240, Cdyl2, Snx8, Cd8b1, C1ORF68, Ttll12, Gab2, Lcmt1, Cckar,
Snrnp27, Ppl, Txn1, Lgals2, Tipin, Ccdc70, C2ORF72, Ptprt, Ube2f, Tgfbr1, Sdf2, Saa1, Nfil3, Tmem101, Zfp691, Kcnv1, Zfp112, Grhpr, Crp, Cxcl16, Arfip1, Amz1, Pex5, Mgarp, Tmem147,
Eda2r, Tut1, Kcnv2, Cfap68, Zfp42, Mylpf, Ap4b1, Rabl2, Arpc2, Panx1, Cenph, Tnn, S100a10, Vps72, Krtcap2, Gem, Nlrp10, Pafah2, Kdg4, Pigx, Tm6sf1, Zfp750, Gabra6, Adh7, Dok5,
Wnt4, Cdc34, Fbf1, Ubiad1, Rnd3, Slc13a5, Slc33a1, Coq10b, Parp3, Procr, S100a5, Aplf, Isx, MS4A6A, Dmbx1, OR11L1, Il7, Ndufaf1, Msgn1, Prkci, Tle6, Cntd1, Lias, Mid1, Ppip5k2,
Abcd4, Rassf7, Rgs11, Slc16a6, Sack1h, Col5a2, Timm50, Os9, Mcrs1, P4ha2, Inhbc, Tfec, Paics, Mfng, Pipox, Crem, Iapp, Cavin2, Shisal2b, Cd302, C15ORF57, Erbb2, Cpap, Ppcs, Pnpla2,
Dnmbp, Plbd1, Coq5, B3gnt8, Sstr3, Pctp, Ly96, St6galnac4, Eloc, Enox2, Agrp, Trpm2, Ints7, Nsun5, Map3k11, Slc28a2, Bfar, C14ORF180, Pir, Vill, Shh, Hyal3, Tssc4, Acot8, Zg16,
Stn1, Sptlc2, Sirt5, Rab2b, Ube2a, Mrpl32, Epm2a, Ap3s2, Hao1, Gnmt, L2hgdh, Itga3, Cd1d1, Dffa, Dcaf10, Impg2, Eif4a3, Zfp503, Sfrp1, Impa2, Lifr, Terf1, Trappc2l, Kcnk13

Gene list: dorsal part of CoP
